# Sinusoidal endothelial cell, Liver

Organism: Homo sapiens
Source: CellMarker 2.0
Tissue: Liver
Condition: normal

Marker genes (13):
- CLEC1B (C-type lectin domain family 1 member B): experiment (PMID 33446637)
- FCN2 (ficolin 2): experiment (PMID 33446637)
- OIT3 (oncoprotein induced transcript 3): experiment (PMID 33446637)
- STAB2 (stabilin 2): experiment (PMID 33446637)
- CLEC4G (C-type lectin domain family 4 member G): experiment (PMID 33446637)
- LYVE1 (lymphatic vessel endothelial hyaluronan receptor 1): experiment (PMID 33446637)
- MRC1 (mannose receptor C-type 1): experiment (PMID 33446637)
- FCGR2B (Fc gamma receptor IIb): experiment (PMID 35175659)
- F8 (coagulation factor VIII): experiment (PMID 33446637)
- FCN3 (ficolin 3): experiment (PMID 33446637)
- ACKR5 (atypical chemokine receptor 5): experiment (PMID 35175659)
- CLEC4M (C-type lectin domain family 4 member M): experiment (PMID 33446637)
- DNASE1L3 (deoxyribonuclease 1L3): experiment (PMID 33446637)

Cell Ontology: CL:1000398
Papers: PU.1 drives specification of pluripotent stem cell-derived endothelial cells to LSEC-like cells. Cell death & disease 2021 (PMID 33446637) | Liver zonation, revisited. Hepatology (Baltimore, Md.) 2022 (PMID 35175659)
